Organism: Rattus norvegicus
Source: Alliance of Genome Resources disease annotations
Evidence codes: IEA electronic annotation

Associated genes (1):
- Tubb4a (tubulin, beta 4A class IVa): implicated via orthology, IEA based on TUBB4A (Hsa)

Disease: torsion dystonia 4
A dystonia that is characterized by progressive laryngeal and cervical dystonia (onset in the second to third decade of life) followed by involvement of other muscles, such as the neck or limbs that has material basis in autosomal dominant inheritance of heterozygous mutation in the tubulin beta 4A class IVa (TUBB4A) gene on chromosome 19p13.
Identifier: DOID:0090041
Synonyms: dystonia musculorum deformans 4; DYT4; hereditary whispering dysphonia; torsion dystonia 4, autosomal dominant; torsion dystonia 4, autosomal dominant type
Parent terms: is a autosomal dominant disease; is a Voice Disorders; is a Dystonia Musculorum Deformans
